Organism: Homo sapiens
Source: DisGeNET, all sources
Class: Neoplastic Process

Score below 0.1, mostly text-mined (17):
EGFR BRAF ERBB2 ABL1 ALK ARR3 CASR CSF2 CXADR LAMC2 PRKAR1A SHH SPG7 NR1I3 TRIM13 KIAA1549 CXADRP1

Disease: Leptomeningeal Neoplasms
UMLS: C0751297
